Organism: Nakaseomyces glabratus CBS 138
Source: Gene Ontology annotations
Aspect: molecular function
Evidence codes: IEA electronic annotation

Genes annotated directly: enables, IEA (9):
CAGL0L08360g, CAGL0D02112g, CAGL0J00341g, CAGL0K08866g, CAGL0L09152g, CAGL0G01430g, CAGL0E06226g, CAGL0G05676g, CAGL0B00418g

Further genes annotated to more specific terms (19):
CAGL0A04477g, CAGL0C00319g, CAGL0C05093g, CAGL0F02233g, CAGL0F02893g, CAGL0G03641g, CAGL0G03971g, CAGL0G06072g, CAGL0G07623g, CAGL0H09416g, CAGL0I01298g, CAGL0I08217g, CAGL0J01353g, CAGL0J03300g, CAGL0K05093g, CAGL0L09185g, CAGL0M01936g, CAGL0M10593g, CAGL0M13783g

GO term: metallopeptidase activity
Catalysis of the hydrolysis of peptide bonds by a mechanism in which water acts as a nucleophile, one or two metal ions hold the water molecule in place, and charged amino acid side chains are ligands for the metal ions.
Identifier: GO:0008237
Parent terms: is a peptidase activity
Child terms with annotated genes: metalloendopeptidase activity (5); metalloexopeptidase activity (12); metal-dependent deubiquitinase activity (2)
